Organism: Dictyostelium discoideum
Source: Gene Ontology annotations
Aspect: biological process
Evidence codes: IBA biological aspect of ancestor; IEA electronic annotation; ISS sequence or structural similarity

Genes annotated directly (2):
- gluS (glutamate-tRNA ligase): acts upstream of or within, ISS | involved in, IEA; IBA
- mgluS (glutamate-tRNA ligase): involved in, IEA; IBA

GO term: glutamyl-tRNA aminoacylation
The process of coupling glutamate to glutamyl-tRNA, catalyzed by glutamyl-tRNA synthetase. The glutamyl-tRNA synthetase is a class-I synthetase. The activated amino acid is transferred to the 2'-OH group of a glutamic acid-accetping tRNA. The 2'-O-aminoacyl-tRNA will ultimately migrate to the 3' position via transesterification.
Identifier: GO:0006424
Parent terms: is a tRNA aminoacylation for protein translation
